# frontal pole, left, superior aspect

Organism: Homo sapiens
Source: Harmonizome dataset Allen Brain Atlas Adult Human Brain Tissue Gene Expression Profiles
Set type: tissue
Association: gene-tissue associations by differential expression of gene across tissues
Measurement: gene expression by microarray

High expression (354):
LINC00470, LINC01114, SH2D3A, RPRD1A, OTOGL, DYRK1A, PRDM15, MARS2, VESTAR, RNF38, TMOD2, CD244, RLIG1, TEKTIP1, SPMAP2, BTBD1, MUCL1, MOB4, FRG1BP, TMX3, PCDHB4, FERRY3, SIRPB1, HDGFL3, IQCF3,
OVOL3, CLASP2, CSTF2T, AKAP11, RC3H2, GNB1, ATP9A, AKR1E2, PPP1CB, CYB5R5, ZNF542P, TNPO2, ACE, NNT, NRXN1, PRMT9, IPO5, OR51A7, C4orf36, TPK1, ADGRL2, FBXO11, FZD3, KCNA6, GOPC,
PAIP1, USP12, ASXL3, TYW2, DENND3, C20orf141, AQP9, NIPA2, GOLGA5, LOC645752, FREM3, GLIS3-AS1, RPE, ADTRP, FAM20B, PHTF2, POMK, DCDC2, LHFPL7, PKD2L1, HDIP1, WDR47, NAA50, NRTN, PCDHB10,
MAPK8, ADNP2, YPEL2, METTL4, TCERG1L, CD47, IL36B, IP6K1, XPO7, HDAC9, FBXO48, MARCHF6, YAF2, HECTD2, MYSM1, LMBRD2, UBP1, ERBB4, ANAPC1, DUSP7, B3GNT3, CHRNG, FOSL1, SPINK2, SERPINI1,
ZBTB21, ARG1, FGFR1OP2, OR2M1P, USP46-DT, TMEM170B, KLHL14, RANBP2, MYO1B, CCDC158, SPRED1, LOC646903, ARL6, CRTC1, TINAG, CACNG5, EEIG2, TXNDC16, PIK3R1, GGA3, CCNYL1, BRD4, KLHL31, BECN1, H4C6,
MANSC1, AVPR1A, CRPPA, SCN10A, TGOLN2, GNAQ, ZNF736, IL1RAPL2, ADAM29, CDK5R1, AGK, CTSE, EXD2, PPFIA2, TRAPPC6B, OTOP3, GSPT1, BMS1P12, AP2B1, LOC442113, HOOK3, TRNT1, OSTN, CCDC68, KRT5,
TPX2, ANP32CP, NEK2, ANKRD13C, ABCC11, CNTN1, FBXO45, TMEM200C, MED4, TMEM131L, C16orf46, QTMAN, PTGFRN, SELENOI, AHSG, GGCT, E2F3, TMEM232, TNFRSF11A, MAGEE1, NETO2, WDR26, GSG1, METTL2A, SOBP,
LRRK2, ZBTB24, TADA1, PPP4R2, DENND1A, L3MBTL4, ZNF277, GPX5, CNTNAP2, LOC100128816, PRTN3, VEZT, HS6ST1, TTLL11, GASK1B, RYBP, PHF14, LOC494141, WASL, FAS, RARB, SLC30A4, NF1, CYTH3, MYO5BP2,
DMXL2, PPP1R12A, FUT8-AS1, MAST4, ZC3H12B, TMEM68, EML6, BICD2, LY6D, CXCL11, P2RX5, HCCS, MRTO4, CDC42BPB, LOC728613, PYDC2, SEPTIN7, TAPT1, ABCC12, MKKS, ZNF425, DTL, XYLT1, TM6SF1, STX19,
R3HDM2, CSNK2A1, PUM3, KLHL42, BASP1, DMAC1, ZNF71, ATF2, MACIR, UPF2, CEP43, COBL, PPP2R5C, DYRK2, PPP1R21, MCHR2, CIMAP1B, CDRT15P3, PCDHB9, METTL21C, GPR26, LANCL2, CCDC14, NCOR1, PTPRJ,
MEDAG, ARL15, GID4, AFG1L, LOC100130264, CDH24, IFT80, DUSP6, HAPSTR1, MARCHF1, NPY1R, BTC, EME1, PCDHGA9, UBAP2L, VSTM2A, UBQLN1, LRRC15, HECW2, DEMA1, AKAP7, CDC42EP3, MIR663AHG, ZNF84, C3orf52,
METTL5, BTBD19, FLJ22184, MRPL44, FBXL2, TMEM150C, CLDN20, BTBD8, GORASP2, SMN2, IMPG1, STX12, SLC8A3, STXBP5, SCARA5, MED21, UCHL5, SLITRK5, FGD6, FIP1L1, TMEM169, ACTN3, LINC01551, FATE1, NUS1,
CDHR2, PPP3CB, RAPH1, REXO4, LOC100131360, AFAP1, ERH, UBE2W, OLFM3, NAA30, SMG1P5, UBE2D1, ILDR2, ETV6, ALOX12P2, SULT4A1, GDPGP1, PRKG2, TMEFF1, LINC00852, VPS50, TMEM179, UBL4A, DNAJC16, CYP1A1,
PPP2R5E, PPP1R16B, LOC392196, RAB11FIP2, FRMPD4, APC, ACVR1B, CCSAP, ZMYM2, MAGEA2, PANK3, RGR, DDI2, C1D, ZNF41, DAGLA, MAL2, FBXO34, MYLK3, PDP1, BRI3BP, OLFM4, NUMB, PCDHB2, RANBP9,
MRPS30, SDCCAG8, CBY3, OSBPL1A

Low expression (797):
TMPPE, ELP6, USP17L25, PRDM4, FAABTP, ZDHHC6, VPS4B, PARD6G, TMEM174, METTL17, AKR1B1, EEF1E1, CA5A, LINC00312, S100A3, FLNB, LOC649330, BAALC-AS2, MIA2, CEP162, ARHGEF19, TNS2, CD151, CSN1S1, TSR1,
SVIL, KARS1, ERICH4, RBM3, APOL3, CMTM2, MYL12A, CRNKL1, ORAI3, FAM3B, NBEAL2, ZNF76, GNPTG, CTDP1, LETM1, AZI2, RPS26, PHF1, CA3, LOC100288798, NFKBID, SLC24A5, NCAPD3, GHRHR, ZMPSTE24,
ZSWIM5, PKLR, UGT2A1, GOLGA2P5, FAM199X, PDE6D, TARP, ACP5, LOC100130700, ITIH2, PKD2L2, IYD, MARVELD1, TNFRSF12A, LOC440434, NAP1L4, LMAN2, COXFA4L2, LOC338620, CLN3, SLC25A6, FAM74A1, OR2B2, PELP1, RIPPLY3,
GLI4, LOC441204, KCNJ13, PREB, DNASE1, HLA-C, LRCH3, SLFN11, NLRP1, ALG11, EIF4EBP1, LOC646999, CDIPTOSP, HLA-DRB4, ATOSA, USP51, MS4A4A, TAS2R41, ENPP1, IQCF2, CD93, ITGB3, FANCE, ITGB7, GAB3,
FZD10-AS1, KCTD18, RTL4, SRPRB, CFB, NGFR, KIR3DL1, RGS19, AOC3, CCL19, DNMBP, ACTG2, ATP4B, MAP2K3, FOXN4, HLA-F, HOMEZ, RBM42, SPG21, NUBP2, KCNG2, ITGB5, TTC17, CSAG1, TOE1,
SLC1A7, CLCN7, FMO3, TRIM72, GLB1L, LINC01530, SLC43A3, JMJD7-PLA2G4B, ZNF571, ERP29, S100A4, TPM2, RGS9BP, PRCP, RANBP3, RCC1L, EMP3, CARD14, NUDT5, GPC3, CCNK, SCRN2, TRAIP, DSCR10, LOC100131294,
DRC3, KLHL20, LOC100287049, FHL5, NOTCH3, CRBN, FAM24B, DHX29, OLFML1, PGPEP1, TCL6, HOXC5, AKR7A3, LOC100287525, BPHL, EXOSC7, TDH, FBXL6, HFE, FPGS, DRG2, CAPS, IL4I1, FXR2, WDR38,
FEV, SLC35B2, C19orf18, CD58, PSMA2, TNFRSF10C, ARHGAP18, CDK4, SLC4A3, CD82, PPP1R14B, APOBR, PSMC3IP, LOC730183, HLA-DRB1, MYOM1, PIWIL2, NEMP1, TMEM138, HYAL2, PODN, RCE1, LYPLA2, CMC4, TEKT4P2,
C1orf94, URB1, AHCY, UBTD1, SCN11A, TREM2, ATP2A3, HLA-B, CTRL, RPP38, PRKRIP1, DMRT1, ZNF705A, ZNF300P1, C17orf67, LIMD1, CXCR2P1, GADD45B, RSU1, C22orf23, CPA3, KDM6B, PSEN2, ANKS3, PTGS1,
DHDDS, CD40, GIMAP5, LOC100129104, APOBEC3G, RPS28, FBP1, SLCO6A1, USP53, ACER1, CATSPERT, TMEM80, NIBAN1, FMO2, BEND7, HEATR6, TTTY13, DNAJB6, WBP1L, UCP2, FOXD2, FRAT2, ORAI2, TTC4, YIPF6,
CCDC86, HLA-DPB1, NCKAP1L, DSTYK, AFG2A, NBPF1, TBC1D20, AOC1, PCDHA8, DLL4, CASKIN2, TIGD6, AK8, SERPINA1, UBE2L6, NXN, IKZF1, REC8, MIRLET7BHG, FAM114A2, SMIM10, PAQR7, RFLNA, FADD, BCL2L15,
DOLPP1, MFAP4, PPP1R3D, CORO1B, MYCBP, SLC2A1, SP2, TBC1D9B, PIGS, ALG8, DHX15, CA5B, AKR7L, HLA-DPA1, HAND2, FICD, ZNF860, KXD1, CENPVL1, CD19, INSL5, GRM4, OR1E2, MIR3667HG, COMT,
NUDT17, FAM209B, AFF1, MAN2B1, ACOT12, EEF1A1, IL10RB, METTL3, TOP3B, SART1, CDPF1, IL15RA, PLOD1, TMEM100, TMEM35B, SF3A2, RABEP2, ITGB3BP, LMO2, HPS4, OR6X1, SCAMP2, KCTD5, ZNF219, RBKS,
ALPI, LRRC37A6P, LAMTOR1, TRIP10, PNPLA2, TM9SF1, POLG, KHDC3L, SLC25A28, CEP85, GATA2, RBFA, SMARCD2, CPVL, DIABLO, CCHCR1, FAM221A, NAGK, ZNF444, AKR1B10P1, SMG6, CIC, MC5R, FAAP20, KCNE5,
EHMT1, TMEM272, SLC5A6, PKN1, QARS, PTK7, MED12, ILK, VASH2, CAVIN3, ZNF296, HHIP-AS1, RPS9, TIMP4, RER1, WEE2-AS1, VEGFD, NOL3, CFL2, MKS1, TEX9, SGCA, PI15, RHBG, GIMAP1,
SNHG17, UGT2B28, HLA-DRB3, OXA1L, ABCB7, SHMT2, ETHE1, RPL19, ACAA1, PRDM6, ARF6, CELA3A, HORMAD1, SSR4P1, GUCD1, ZNF581, HSD17B10, MAPKAPK2, LRRC23, FTSJ3, GGT5, SHKBP1, FKBP15, GATD3, PIM3,
CFAP184, CLIC1, RPL3, TCN2, LOC284825, GPR4, TCEA2, ECHDC2, TAGLN, TWNK, MS4A15, TLN1, SNTG2, CNBP, POLR3H, POTEI, ZNF598, METRNL, NCAPG, CCS, TAP1, SFTPB, PI4K2A, HSPA1B, HLA-E,
QSOX2, TEKT4, RNF5, TSBP1, ZBTB9, RPL4, ABCA7, NOM1, TFB1M, SDS, CENPB, UTP14A, PHLDB3, IER3IP1, FUCA2, ZNF735, ARSG, TMEM41A, ZFYVE19, TNK1, GPRIN3, MTMR11, PSMB1, HDAC7, SLC38A8,
DNAI1, FBXO15, FGF14-AS2, CYB561D2, ETV2, ACCS, XPC, H3C13, ZBTB11-AS1, IL6, PRELID3B, ADPGK, ABHD12, PEX11G, DHODH, FAM117A, DDIT3, SOCS3, ASCC2, PRKAG1, AUH, KLB, TNFRSF10A, SETD4, CLCF1,
SNX27, HIF1A, ALOX12B, MS4A6A, PSMB9, ITFG2, COL1A1, TRAM1, PLEKHG4B, MYD88, RANGRF, LINC00265, PIK3IP1, CD247, RNF207, RBPMS, COPE, EEF1G, GABARAP, CD72, STKLD1, ASB10, LOC647030, XBP1, CDC45,
SERHL, HLA-H, PLEKHG4, FER1L4, LOC157562, HLA-DMB, AVEN, USP3, SLC9A8, ZNF490, POLR1H, SLC66A1, ANGPT2, ARHGEF15, LOC401480, LOC642661, CPQ, RAB40AL, MYRFL, LINC00526, ZBTB48, PRR25, RRN3P2, ALDH18A1, FASTK,
AKR7A2, JCHAIN, LYL1, RETSAT, CCDC9B, ROM1, TUBA1C, SKA3, TMBIM4, SLIRP-OT1, RPLP0, PHKG1, AOC2, SLC25A19, RPA1, IP6K2, FBXO30, GDPD3, TELO2, RIPK4, OR8S1, ZC3H12A, KRTAP20-3, TOMM22, DDR1,
CALR, TMEM101, SPAG7, GNRH1, GPX8, ANAPC16, BAZ2A, EME2, LIMK2, SAAL1, CYP4F12, COL14A1, HMSD, ABT1, PHB1, SLC9B1P1, MS4A7, RUNX3, KANSL1, UNC119, TMEM182, BRAT1, GRAP, PDPR, LOC100130256,
FKBP2, SFT2D3, TAX1BP3, BTG1, TMED9, TMEM176B, RIN3, SHQ1, GPRC5D, KEAP1, SPDYE3, LAS1L, TP53INP2, MPDU1, C11orf96, PAFAH2, CHI3L2, LHFPL6, HEBP2, ELP5, MYO1H, CTTN, COPG1, NOC2L, TMEM114,
MTFR1L, CORO7, GPRC5C, NOD2, INPP5K, B4GALT1, AK9, OSMR, ZNF300, PSTPIP1, HFM1, POLA2, FLYWCH1, GPR84, TRAF4, D2HGDH, IGFLR1, RASSF1, WDR77, SLC2A11, CRYL1, LGALS9, HIGD2A, ACSS2, ANXA5,
UFD1, CES1, PGAM2, AK2, CXCL8, POLR3E, TRIM27, F10, CT55, TLE6, LINC01001, CSK, DCDC2B, NT5C, PIGY, DOK1, MRPL43, HSF4, TMA7, FAM193B, MYF6, CFAP97, NLRC4, UBA7, PXDC1,
WFS1, HLA-DOA, TBCB, EPCIP-AS1, THG1L, TRARG1, TOMM40, PCOLCE, SPI1, HDHD3, SHCBP1, SCGB1D1, ACY3, OR6C2, TFG, NUPR1, ADIRF, OR6C76, VASP, CROCCP2, KCNJ5, STN1, RFXANK, PDE12, SLC44A2,
DGLUCY, UBE2J2, CASC3, TUBB1, MASP2, MRPL45P2, SMG5, FAM225A, HM13, HBD, BTF3P11, TMED4, UGT1A9, SFRP4, IL17A, ENG, ECI2, DDX11, TMEM128, GBP1, SAMD4A, UBE2G2, SMAD9, KRTAP19-2, ACTA2,
CCDC89, ELP3, SDHAF2, RBM38, NAA60, TRAK2, TMEM253, TTC38, CENPH, CTDSP1, ZBTB22, KRT8P45, ARMCX6, FUCA1, TRMT2B, RRAD, MFSD1, PRCD, HINT2, CLIC6, LOC100130357, HOXC4, ARMH3, CAPN15, EPS8L1,
CNTLN, VPS18, CD320, HIBADH, TBX6, MRPL34, DHRS4, ALKBH5, SLC10A2, TMCO1, LMNB2, PCYT2, CCDC80, LOC401357, RBCK1, PCBP1, NSUN5P1, TRIM26, SURF1, ANKHD1-EIF4EBP3, TIMELESS, HDHD5-AS1, TRMT2A, DUOXA2, VAMP8,
FKBP14, CDK2AP2, HSPB7, CTNS, FRAT1, LXN, PDCL, RPSA, PYROXD2, LMAN2L, IL20RA, HLA-DRB5, HIF1AN, NAGS, PC, PACSIN2, FKBP7, ALX3, EDEM2, SOS1, NEURL2, PHYHD1, PLAT, CCM2L, SLC4A11,
ZNF814, HMGCS2, SBDSP1, SNAPIN, DNAI3, CD33, RNASEH2A, RNF113A, CD59, ADCY8, HLA-DRA, LOC643441, SYNGR2, ZNF585A, MARCHF8, WDR6, HMBOX1, NRN1L, PSMB8, MRPL51, GUCA2B, VEGFC
